neuron projection guidance
Xenopus tropicalis, Gene Ontology annotations

The process in which the migration of a neuron projection is directed to a specific target site in response to a combination of attractive and repulsive cues.

Identifier: GO:0097485
Synonyms: neuron process guidance; neuron protrusion guidance; neuronal cell projection guidance
Parent terms: is a neuron projection development; part of neuron projection morphogenesis
Child terms with annotated genes: axon guidance (106)
Aspect: biological process
Evidence codes: IBA biological aspect of ancestor

Genes annotated directly (1):
- plxna1 (plexin A1): involved in, IBA

Further genes annotated to more specific terms (106):
- ankrd16 (ankyrin repeat domain 16)
- ankrd55 (ankyrin repeat domain 55)
- arhgef25 (Rho guanine nucleotide exchange factor 25)
- ark2c (arkadia (RNF111) C-terminal like ring finger ubiquitin ligase 2C)
- boc (BOC cell adhesion associated, oncogene regulated)
- bsg (basigin (Ok blood group))
- cdk5r1 (cyclin-dependent kinase 5, regulatory subunit 1 (p35))
- cdk5r2 (cyclin-dependent kinase 5, regulatory subunit 2 (p39))
- chl1 (cell adhesion molecule L1-like)
- chn1 (chimerin 1)
- cntn1 (contactin 1)
- cntn2 (contactin 2)
- cntn4 (contactin 4)
- cntn5 (contactin 5)
- cyfip1 (cytoplasmic FMR1 interacting protein 1)
- cyfip2 (cytoplasmic FMR1 interacting protein 2)
- dag1 (dystroglycan 1)
- dcc (DCC netrin 1 receptor)
- draxin (dorsal inhibitory axon guidance protein)
- dscaml1 (Down syndrome cell adhesion molecule like 1)
- efna1 (ephrin A1)
- efna2 (ephrin A2)
- efna3 (ephrin A3)
- efna4 (ephrin A4)
- efna5 (ephrin A5)
- efnb1 (ephrin B1)
- efnb2 (ephrin B2)
- efnb3 (ephrin B3)
- enah (ENAH, actin regulator)
- epha2 (EPH receptor A2)
- epha3 (EPH receptor A3)
- epha4 (EPH receptor A4)
- epha5 (EPH receptor A5)
- epha6 (EPH receptor A6)
- epha7 (EPH receptor A7)
- epha8 (EPH receptor A8)
- ephb1 (EPH receptor B1)
- ephb2 (EPH receptor B2)
- ephb3 (EPH receptor B3)
- ephb4 (EPH receptor B4)
- evl (Enah/Vasp-like)
- l1cam (L1 cell adhesion molecule)
- lama1 (laminin subunit alpha 1)
- lama3 (laminin subunit alpha 3)
- lama5 (laminin subunit alpha 5)
- lamb1 (laminin subunit beta 1)
- lamb3 (laminin subunit beta 3)
- lamb4 (laminin subunit beta 4)
- lamc2 (laminin subunit gamma 2)
- LOC100488704
- LOC100494394 (netrin-4)
- LOC100494929 (ephrin type-A receptor 3)
- LOC100498128 (cyclin-dependent kinase 5 activator 1)
- LOC108645842
- mycbp2 (MYC binding protein 2, E3 ubiquitin protein ligase)
- myot (myotilin)
- neo1 (neogenin 1)
- nexn (nexilin F-actin binding protein)
- nfasc (neurofascin)
- notch1 (notch 1 receptor)
- nptn (neuroplastin)
- nrcam (neuronal cell adhesion molecule)
- nrp1 (neuropilin 1)
- nrp2 (neuropilin 2)
- ntn1 (netrin 1)
- ntn4 (netrin 4)
- pak1 (p21 protein (Cdc42/Rac)-activated kinase 1)
- plxna4 (plexin A4)
- ptpro (protein tyrosine phosphatase, receptor type O)
- qars1 (glutaminyl-tRNA synthetase 1)
- rac3 (Rac family small GTPase 3)
- robo1 (roundabout guidance receptor 1)
- sdk2 (sidekick cell adhesion molecule 2)
- sema3a (semaphorin 3A)
- sema3b (semaphorin 3B)
- sema3c (semaphorin 3C)
- sema3d (semaphorin 3D)
- sema3e (semaphorin 3E)
- sema3f (semaphorin 3F)
- sema3fl (semaphorin 3F like)
- sema4a (sema domain, immunoglobulin domain (Ig), transmembrane domain (TM) and short cytoplasmic domain, (semaphorin) 4A)
- sema4b (semaphorin 4B)
- sema4c (semaphorin 4C)
- sema4d (semaphorin 4D)
- sema5b (semaphorin 5B)
- sema6a (semaphorin 6A)
- sema6b (sema domain, transmembrane domain (TM), and cytoplasmic domain, (semaphorin) 6B)
- sema6c (semaphorin 6C)
- sema6d (semaphorin 6D)
- sema7a (semaphorin 7A (John Milton Hagen blood group))
- slit1 (slit guidance ligand 1)
- slit2 (slit guidance ligand 2)
- slit3 (slit guidance ligand 3)
- smo (smoothened, frizzled class receptor)
- tenm1 (teneurin transmembrane protein 1)
- tenm2 (teneurin transmembrane protein 2)
- tenm3 (teneurin transmembrane protein 3)
- tenm4 (teneurin transmembrane protein 4)
- unc5a (unc-5 netrin receptor A)
- unc5b (unc-5 netrin receptor B)
- unc5c (unc-5 netrin receptor C)
- unc5d (unc-5 netrin receptor D)
- usp33 (ubiquitin specific peptidase 33)
- vasp (vasodilator stimulated phosphoprotein)
- XB22169588 (receptor-type tyrosine-protein phosphatase V-like)
- XB5969698 (provisional ortholog of laminin subunit beta 4)
